Organism: Rattus norvegicus
Source: Rat Genome Database disease ontology annotations
Evidence codes: ISO sequence orthology

Genes annotated directly (4):
- Aicda (activation-induced cytidine deaminase): ISO PMID:15372234; ISO PMID:17553565 | onset, ISO PMID:11112359 | susceptibility, ISO PMID:11007475
- B2m (beta-2 microglobulin): ISO from CTD PMID:21793797
- Cd40 (CD40 molecule): ISO PMID:11675497
- Tlr9 (toll-like receptor 9): ISO PMID:23467932

Further genes annotated to more specific terms (11):
- Crp (C-reactive protein)
- Ctla4 (cytotoxic T-lymphocyte-associated protein 4)
- Hmgcr (3-hydroxy-3-methylglutaryl-CoA reductase)
- Il1a (interleukin 1 alpha)
- Il1rn (interleukin 1 receptor antagonist)
- Mmab (metabolism of cobalamin associated B)
- Mvk (mevalonate kinase)
- Myd88 (MYD88, innate immune signal transduction adaptor)
- Nefh (neurofilament heavy chain)
- Tnf (tumor necrosis factor)
- Ung (uracil-DNA glycosylase)

Disease: Hypergammaglobulinemia
An excess of GAMMA-GLOBULINS in the serum due to chronic infections or PARAPROTEINEMIAS.
Identifier: DOID:9005358
Synonyms: Hypergammaglobulinemia; Hypergammaglobulinemias; Hyperimmunoglobulinemia; Hyperimmunoglobulinemias
Parent terms: is a blood protein disease; is a Signs and Symptoms; is a Immunoproliferative Disorders
Child terms with annotated genes: mevalonic aciduria (5); immunodeficiency with hyper-IgM type 2 (1); immunodeficiency with hyper IgM type 5 (1); monoclonal gammopathy of uncertain significance (5)
